# AAUACUG

Organism: Rattus norvegicus
Source: miEAA, miRBase Seed family mature

microRNAs (3):
- rno-miR-200b-3p
- rno-miR-200c-3p
- rno-miR-429
